prostate cancer
Homo sapiens, Harmonizome dataset GWASdb SNP-Phenotype Associations

A male reproductive organ cancer that is located_in the prostate. (Human Disease Ontology, DOID_10283)

Link: http://jjwanglab.org/gwasdb/gwasdb2/gwasdb2/go_trait/HP:0012125
Set type: phenotype
Association: gene-phenotype associations by manual GWAS curation
Measurement: genetic association by data aggregation from genome-wide association and other genetic association studies

Genes (438):
KLK3, MSMB, TERT, ITGA6, KLKP1, SLC45A3, HNF1B, RGS17, ZGPAT, PDLIM5, FERMT2, ZNF652, SIDT1, AFM, RFX6, MDM4, EBF2, CLPTM1L, SHROOM2, EEFSEC, TRIM8, SLC22A3, LMTK2, ATF7IP, NOTCH4,
FARP2, EHBP1, ARMC2, KLK2, THADA, ZBTB38, KCNN3, MAGED1, KCNMA1, GRHL1, CCHCR1, MLPH, FGF10, FSHR, FOXP4, LDAH, CEP152, VWDE, KLK15, ANKRD44, HARS1, IK, GNA12, CTBP2, CTNNBL1,
GLB1, SRA1, CELSR1, PLCL1, TNRC6B, TTC7A, BOLL, PTGFRN, PCDHA4, SGCD, MOB3B, UPF2, CRACD, AKAP6, PCDHA7, PCDHGA2, GRM7, CLDN11, FLJ45872, CSMD1, BAIAP2L1, RNASE9, DNAH12, ZNF385B, ZRANB1,
COQ10B, JAZF1, EVC, CTDSPL, LRP1B, ANK2, HLA-F-AS1, TSEN2, APBB3, RFTN2, PCDHGA1, HAPLN1, CACNA2D3, PKHD1, LOC63930, PRKG1, FLVCR2, PCDHA6, PCDHA1, TMTC2, ACOXL, ABLIM1, AOPEP, ZNF280B, RMDN2,
ANXA13, TNC, CCDC178, DMC1, MALRD1, KIF13A, CELA2A, SPATA16, CALCR, GLI2, EPHA10, FAM124A, ZHX3, CNNM3, SLC51A, FARP1, BIK, ADGRF2P, GTPBP1, PLEKHA7, FYCO1, PCDHA2, CLPB, ZFAND4, CNTNAP2,
DAB1, SMAD6, WWOX, TOP1, PTPRJ, CPS1, TRAPPC9, APP, KLHL32, CNTN4, IL16, SF3B1, POFUT3, GIMAP8, ATG14, RYR1, PPP2R2B, DGKB, SMYD3, NLGN1, MAP3K21, NTNG1, MAGI1, FRMD5, SUPT3H,
EGFR, SHLD1, AIG1, MDGA2, ARFGEF1, MAP2, GALNT1, SUN2, RYR2, FAM227B, GALNT14, CDH13, LMO7, ZNF827, LINC00578, PRR16, CTNNA2, DAB2IP, FRMD4A, ENAM, ELMO1, CYP2C8, ERBB4, BMPR1B, ADAMTSL3,
PCDH9, PXDNL, CHD9, NRXN3, ZNF385D, ANKFN1, TPK1, CHST11, RAB3C, IRF2BP2, ANO2, GATA2, KIF1A, FADS2, PHACTR1, RBMS3, PARD3B, NCOR2, NSF, FHIT, GRIN2B, FGF12, PTPRD, SLC9C2, LHPP,
ALPK3, SDHAF3, DEUP1, KCNJ3, AOX2P, NRG3, LPA, PAX2, SLX9, USP45, RPS6KA2, CADM1, PTPRG, RERE, HMCN2, PEX5L, DYSF, BICC1, EGFLAM, ARHGAP8, GDF3, NBEA, FADS1, SPON1, GRID2,
DCLK1, SOX5, MEMO1, LINC00540, ARMC8, ELAVL2, NAALADL2, FSTL5, ABLIM2, HERC2, FSTL4, VTI1A, NRDC, PTPRM, SLC8B1, ESRRG, LDB2, SPMIP2, EIF3E, SEZ6L, NGEF, FBLN1, SRD5A3, TFEC, ASS1,
COL13A1, C6orf89, TMEM258, HTT, MYRF, CEP112, LOC339166, KIAA1217, GBA3, DOP1A, MACROD1, SFMBT2, KIF13B, TBC1D22A, LIMCH1, MAST4, SLC8A1, TNFSF10, PLEKHH2, FRY, GARIN1B, SERPINB11, PCDH15, LOC339862, SORCS1,
AKNAD1, CADM2, HS3ST4, UMODL1, ABCC11, SCHIP1, UNC13C, DSCAM, EYS, TTC4, BTNL8, CDH12, GLIS3, ELOVL6, TMEM132D, LUZP2, SBF2, LOC728755, ASPA, UBE2W, ASTN2, ATP6V1E1, LAMA2, WHRN, NTM,
MAD1L1, KCNB1, IQCJ, ANK1, SERINC5, UST, SLX4IP, ROBO4, PLA2G4C, TOX, PELP1, MICOS10-NBL1, SRGAP1, KMO, LYN, FAM111B, SGK1, SNCA, CNTN5, RELN, CSPP1, SEMA3E, ENTREP2, PDZRN3, SCUBE1,
ARHGAP15, SCN3A, KIF16B, SLC9A9, ERC2, NUP160, MAN2B2, SAMD3, FGF6, LRP5L, FAM163A, CD38, MACROD2, SLIT1, NXPH1, CCDC174, GALNTL6, CFAP61, ATXN1, CLIC5, PADI3, IRAK3, ICAM5, CTIF, TMEM165,
SNAP25, CLOCK, ITGB2, FRMD6, ANKS1B, ABCC5, NKAIN3, OSBPL1A, SPTBN1, TRMT9B, DCAF4, LINC01621, FAT4, CFAP299, NOX4, DLGAP1, RALYL, ZNRF1, NPHS2, ARHGAP10, SDK1, FCHSD1, SH2D4B, ACER1, RAB30,
IL18, PRKCB, GRIN3A, POU6F1, BLOC1S5-TXNDC5, PDE11A, LRCH1, ABCB5, RBFOX1, MRO, GPAT3, RPTOR, STYK1, BABAM2, TMEM167A, GARNL3, PALLD, SLC35D4, TLL1, GBP3, TEAD1, ALK, HS6ST3, ADAM23, ZFAT,
RNF141, NFIA, TACC2, UBE2S, OPRD1, E2F5, PDE4D, FASTKD4, CDKAL1, DOCK1, MBD5, LRRCC1, SCOC, SMAGP, KIAA0825, RPSAP52, MED12L, SCN9A, AUTS2, CAP2, MAPK4, FGF5, GPN1, RBFOX3, CUL5,
MICAL3, CS, SFXN1, DACH2, FMNL2, SND1, LOC145845, VWF, RNF103-CHMP3, R3HDM1, ADAMTS9, IL1RAPL1, MLLT3
